Cell type: T helper 1(Th1) cell, Spleen, Colorectal Cancer
Species: Homo sapiens
Database: CellMarker 2.0
Cell Ontology: CL:0000545
Papers: Single-cell transcriptome analysis reveals tumor immune microenvironment heterogenicity and granulocytes enrichment in colorectal cancer liver metastases. Cancer letters 2019 (PMID 31610266)
Tissue: Spleen
Condition: Colorectal Cancer

Marker genes (2):
- IFNG (interferon gamma): experiment (PMID 31610266)
- TBX-21: experiment (PMID 31610266)
